# kynurenine metabolic pathway

Organism: Mus musculus
Source: Rat Genome Database Pathway Ontology annotations
Evidence codes: ISO sequence orthology; TAS traceable author statement

Those enzymatic reactions involved in the synthesis, utilization or degradation of kynurenine, a product of tryptophan degradation pathway. Kynurenine and its metabolites play important roles in the nervous system and also in immunity.

Genes annotated directly (12):
- Kyat3 (kynurenine aminotransferase 3): TAS PMID:19826765
- Got2 (glutamatic-oxaloacetic transaminase 2, mitochondrial): TAS PMID:19826765
- Ido2 (indoleamine 2,3-dioxygenase 2): ISO PMID:25773161
- Ido1 (indoleamine 2,3-dioxygenase 1): ISO PMID:25773161; ISO PMID:26186743; ISO PMID:32369456
- Kynu (kynureninase): ISO PMID:25773161
- Kmo (kynurenine 3-monooxygenase): ISO PMID:25773161; ISO PMID:26589832
- Afmid (arylformamidase): ISO PMID:25773161
- Kyat1 (kynurenine aminotransferase 1): ISO PMID:19826765
- Aadat (aminoadipate aminotransferase): TAS PMID:19826765
- Tdo2 (tryptophan 2,3-dioxygenase): ISO PMID:25773161; ISO PMID:27072164
- Acmsd (amino carboxymuconate semialdehyde decarboxylase): ISO PMID:25773161
- Haao (3-hydroxyanthranilate 3,4-dioxygenase): ISO PMID:25773161

Identifier: PW:0001282
Parent terms: is a tryptophan degradation pathway
